Organism: Homo sapiens
Source: Probes & Drugs

Targets (11):
- ALDH1A1 (aldehyde dehydrogenase 1 family member A1): biochemical pActivity 4.55
- CASP1 (caspase 1): biochemical pActivity 4.7
- CASP7 (caspase 7): biochemical pActivity 4.7
- GAA (alpha glucosidase): biochemical pActivity 4.4
- HPGD (15-hydroxyprostaglandin dehydrogenase): biochemical pActivity 4.55
- HSD17B10 (hydroxysteroid 17-beta dehydrogenase 10): biochemical pActivity 5.5
- KDM4E (lysine demethylase 4E): biochemical pActivity 4.65
- KMT2A (lysine methyltransferase 2A): biochemical pActivity 4.45
- LEF: biochemical pActivity 4.8
- MEN1 (menin 1): biochemical pActivity 4.45
- TGR: biochemical pActivity 4.6

Compound: PD232594
